Organism: Homo sapiens
Source: Harmonizome dataset GO Molecular Function Annotations 2025
Set type: molecular function
Association: gene-molecular function associations from curated gene annotations
Measurement: association by literature curation

Genes (18):
PHLDA3, PLA2G4A, VEPH1, WIPI2, PLA2G4E, PLCZ1, RUBCNL, SH3PXD2B, JPH2, TOM1, PLEKHF1, WASHC2C, LANCL2, SESTD1, OBSCN, SNX3, SAP30L, PLEKHA5

Gene list: phosphatidylinositol-5-phosphate binding
Interacting selectively and non-covalently with phosphatidylinositol-5-phosphate, a derivative of phosphatidylinositol in which the inositol ring is phosphorylated at the 5' position. (Gene Ontology, GO_0010314)
Link: http://amigo.geneontology.org/amigo/term/GO:0010314
